GO term: adenine biosynthetic process
Species: Canis lupus familiaris
Database: Gene Ontology annotations
Description: The chemical reactions and pathways resulting in the formation of adenine, 6-aminopurine, one of the five main bases found in nucleic acids and a component of numerous important derivatives of its corresponding ribonucleoside, adenosine.
Identifier: GO:0046084
Synonyms: adenine anabolism; adenine biosynthesis; adenine formation; adenine synthesis
Parent terms: is a purine nucleobase biosynthetic process; is a adenine metabolic process
Child terms with annotated genes: adenine salvage (1)
Aspect: biological process
Evidence codes: IBA biological aspect of ancestor; IEA electronic annotation

Genes annotated directly (1):
- GART (phosphoribosylglycinamide formyltransferase, phosphoribosylglycinamide synthetase, phosphoribosylaminoimidazole synthetase): involved in, IBA; IEA

Further genes annotated to more specific terms (1):
APRT
